# PMC9579318-Table 3.xlsx-ASIGs-AAK1 AAK1

Organism: Homo sapiens
Source: Enrichr library Rummagene kinases
Set type: gene sets mined from supplementary tables of open-access papers
Resource: https://rummagene.com/

Genes (1159):
A2M, ABCA8, ABI3, ABL1, ACADVL, ACD, ACLY, ADAMTS5, ADCK5, ADCY5, ADIPOR2, ADPGK, AFF4, AGO1, AGO3, AGO4, AGPAT2, AGT, AGTR1, AIFM1, AKR1B1, AKT1, AKT1S1, AKT3, ALDH1A3,
ALDH3A2, ALG6, ALOX15B, AMBRA1, ANAPC1, ANAPC10, ANAPC11, ANAPC16, ANAPC2, ANAPC4, ANAPC5, ANAPC7, ANP32B, ANXA3, ANXA5, AOPEP, APEX1, APLP1, APOC3, APOD, APOE, APOL1, APOL2, APOL3, APOL4,
APP, APTX, AR, ARG2, ARHGAP1, ARL6IP4, ARPC1B, ARRDC4, ASF1A, ASPH, ATF2, ATF3, ATF7IP, ATG10, ATG12, ATG13, ATG14, ATG16L1, ATG3, ATG4A, ATG5, ATG7, ATM, ATOSB, ATP5PO,
ATR, AURKA, AXL, B2M, B4GALT7, BACE1, BAG3, BAK1, BATF2, BAX, BCL2, BCL2L12, BCL2L2, BCL6, BDNF, BECN1, BGLAP, BHLHE40, BIRC3, BLCAP, BLK, BLM, BLOC1S3, BLVRA, BMAL1,
BMI1, BMP2, BMPR1A, BRAF, BRAP, BRCA1, BRCA2, BRD7, BSCL2, BTG3, BTN1A1, BUB1B, BUB3, C1QA, C1QB, C1QC, C3, C4A, C4B, C4B_2, C7, CABIN1, CACNA1A, CALR, CAT,
CATSPERG, CAV1, CAVIN1, CBX2, CBX4, CBX6, CBX7, CBX8, CCDC174, CCDC34, CCDC59, CCDC85B, CCL18, CCL3, CCL3L1, CCL3L3, CCN1, CCN2, CCNA1, CCNA2, CCND1, CCND2, CCND3, CCNE1, CCNE2,
CD44, CD82, CDC16, CDC23, CDC25B, CDC26, CDC27, CDC42, CDC50A, CDHR4, CDK1, CDK18, CDK2, CDK4, CDK6, CDK7, CDKN1A, CDKN1B, CDKN1C, CDKN2A, CDKN2AIP, CDKN2B, CDKN2C, CDKN2D, CEBPA,
CEBPB, CENPA, CGAS, CHEK1, CHEK2, CHMP5, CHPF2, CIP2A, CISD2, CITED2, CKB, CLDN1, CLIC4, CLIP1, CLOCK, CLTB, CLU, CNR1, COL10A1, COL17A1, COL1A1, COL1A2, COL3A1, COMMD3-BMI1, COQ7,
COX7A1, CPEB1, CREB1, CREBBP, CREG1, CRYAB, CRYZL1, CSH1, CSH2, CSHL1, CSNK1A1, CSNK1E, CSNK2A1, CSNK2A3, CTC1, CTF1, CTNNAL1, CTNNB1, CTSS, CXCL1, CXCL14, CXCL2, CXCL3, CYP1B1, CZIB,
DBN1, DCLK1, DDA1, DDB2, DDIT3, DEK, DERL1, DGAT1, DGCR8, DGKA, DHCR24, DHPS, DHRS7, DHX9, DIO2, DLL3, DLX2, DNAI3, DNAI4, DNAJA3, DPY30, DUSP16, DUSP3, DUSP6, DYNC2I2,
DYNLT3, E2F1, E2F2, E2F3, ECRG4, EED, EEF1A1, EEF1A1P5, EEF1E1, EEF2, EEFSEC, EFCAB14, EFEMP1, EGF, EGFR, EGR1, EHF, EHMT1, EHMT2, EIF2S2, EIF5A2, ELMOD1, ELN, EMD, ENDOG,
EP300, EP400, EPHA3, EPOR, EPS8, ERBB2, ERCC1, ERCC2, ERCC3, ERCC4, ERCC5, ERCC6, ERCC8, ERF, ERRFI1, ESM1, ESR1, ETS1, ETS2, EWSR1, EZH2, F3, FAM234B, FAS, FASTK,
FBXO31, FBXO5, FCGR2A, FCGR2B, FCGR2C, FEN1, FGF21, FGF23, FGFR1, FH, FILIP1L, FKBP8, FLT1, FN1, FOS, FOXD4, FOXD4L1, FOXD4L3, FOXD4L4, FOXD4L5, FOXD4L6, FOXM1, FOXO1, FOXO3, FOXO4,
FXR1, FZR1, G6PD, GABARAP, GABARAPL1, GABARAPL2, GABARAPL3, GABBR2, GAPDH, GATA4, GBE1, GBP1, GBP2, GBP3, GBX2, GCA, GCLC, GCLM, GDF11, GFAP, GFY, GH1, GH2, GHR, GHRH,
GHRHR, GKN1, GLB1, GMFG, GMPR, GNG11, GNS, GOT1, GPN3, GPNMB, GPR155, GPX1, GPX4, GRB2, GRK6, GRN, GSK3A, GSK3B, GSN, GSR, GSS, GSTA1, GSTA2, GSTA3, GSTA5,
GSTP1, GTF2H2, GTF2H2C, GTF2H2C_2, GUK1, H1-0, H1-1, H1-2, H1-3, H1-4, H1-5, H2AB1, H2AB2, H2AB3, H2AC18, H2AC19, H2AC20, H2AC4, H2AC7, H2AC8, H2AJ, H2AX, H2AZ1, H2AZ2, H2BC1,
H2BC10, H2BC11, H2BC13, H2BC21, H2BC26, H2BC4, H2BC5, H2BC6, H2BC7, H2BC8, H3-3A, H3-5, H3C13, H3C14, H3C15, H3C2, H4C1, H4C11, H4C12, H4C13, H4C14, H4C15, H4C16, H4C2, H4C3,
H4C4, H4C5, H4C6, H4C8, H4C9, HAUS4, HAUS5, HBA1, HBA2, HBE1, HBG1, HBG2, HBP1, HBS1L, HCST, HDAC1, HDAC2, HDAC3, HDAC4, HELLS, HEPACAM, HESX1, HIC1, HIF1A, HIRA,
HIVEP1, HJURP, HK3, HMGA1, HMGA2, HMGB1, HMGB2, HMGN2, HNRNPA1, HNRNPA1L2, HNRNPA1L3, HNRNPM, HNRNPR, HOXB7, HOXC4, HPS5, HRAS, HSD17B2, HSF1, HSP90AA1, HSP90AA4P, HSPA1A, HSPA1B, HSPA2, HSPA5,
HSPA8, HSPA9, HSPB2, HSPD1, HTATIP2, HTRA2, HTT, ICAM1, ID1, ID2, ID4, IFI27, IFI27L1, IFI27L2, IFIT1, IFIT1B, IFIT2, IFNB1, IFNG, IGF1, IGF1R, IGF2, IGFBP1, IGFBP2, IGFBP3,
IGFBP4, IGFBP5, IGFBP6, IGFBP7, IGSF3, IKBKB, IL1A, IL1B, IL2, IL24, IL2RG, IL3, IL33, IL6, IL6R, IL6ST, IL7, IL7R, ING1, ING2, INHBA, INS, INSR, IPCEF1, IRF1,
IRF3, IRF5, IRF7, IRS1, IRS2, ISG15, ISG20, ITGAM, ITGB1BP2, ITGB4, ITPK1, ITPKB, ITSN2, IVNS1ABP, JAK2, JCAD, JCHAIN, JMJD7, JUN, JUND, KANTR, KAT5, KAT6A, KCNA3, KCNJ12,
KCNJ18, KDM4A, KDM5B, KDM6B, KIAA1671, KIR2DL1, KIR2DL2, KIR2DL3, KIR2DL4, KIR2DL5A, KIR2DL5B, KIR2DP1, KIR2DS1, KIR2DS2, KIR2DS3, KIR2DS4, KIR2DS5, KIR3DL1, KIR3DL2, KIR3DL3, KIR3DP1, KIR3DS1, KL, KLC1, KMT2A,
KRAS, KSR2, LAMP1, LAMP2, LAPTM5, LATS1, LCAT, LDAF1, LEO1, LEP, LEPR, LGALS3, LGALS9, LGALS9B, LGALS9C, LIMA1, LIMK1, LIMS1, LITAF, LMNA, LMNB1, LRP10, LRP2, LYZ, MAD2L1,
MAGEB6, MAGEB6B, MAGOH, MAGOHB, MAMDC4, MAP1LC3A, MAP1LC3B, MAP1LC3B2, MAP2K1, MAP2K2, MAP2K3, MAP2K4, MAP2K6, MAP2K7, MAP3K3, MAP3K5, MAP3K6, MAP3K7, MAP4K1, MAP4K4, MAPK1, MAPK10, MAPK11, MAPK12, MAPK14,
MAPK3, MAPK7, MAPK8, MAPK9, MAPKAPK2, MAPKAPK3, MAPKAPK5, MAPT, MARCHF5, MAST1, MATK, MAX, MCL1, MCRS1, MDH1, MDM2, MDM4, ME1, ME2, MECP2, MED1, MGST1, MIF, MINK1, MLH1,
MLKL, MLST8, MME, MMP1, MMP14, MMP3, MMP9, MNDA, MNT, MOB3A, MORC3, MOV10, MPEG1, MRE11, MRPS24, MSN, MSRA, MT-CO1, MT1X, MT2A, MTOR, MVK, MXD1, MXD4, MXI1,
MYD88, MYLK, NADK, NANOG, NANOGP1, NANOGP8, NBN, NCOR1, NCOR2, NCSTN, NDN, NDRG1, NDUFA12, NDUFC1, NEK1, NEK4, NEK6, NEURL3, NFE2L1, NFE2L2, NFKB1, NFKB2, NFKBIA, NGF, NGFR,
NINJ1, NKIRAS1, NME1-NME2, NME2, NME2P1, NOG, NOL3, NOTCH3, NOX4, NPC2, NPM1, NR2E1, NR3C1, NRF1, NRG1, NRM, NSMCE2, NT5C, NTAQ1, NTN4, NUAK1, NUDT1, NUP62, OASL, OPA1,
OPTN, OTX2, OVGP1, P3H1, P4HA2, PAK4, PAM, PAPPA, PARP1, PATZ1, PAWR, PBRM1, PCGF2, PCIF1, PCK1, PCMT1, PCNA, PCSK6, PDCD10, PDCD4, PDGFB, PDGFRA, PDGFRB, PDHA1, PDIK1L,
PDK1, PDLIM1, PDP2, PDPK1, PDPK2P, PDZD2, PEA15, PEBP1, PEX19, PEX5, PHC1, PHC2, PHC3, PIAS4, PIK3C2A, PIK3C3, PIK3CA, PIK3CB, PIK3CG, PIK3R1, PIK3R5, PIM1, PIN1, PKM, PLA2G4C,
PLA2R1, PLAT, PLAU, PLCG2, PLK2, PLK3, PLOD1, PLXNA3, PMAIP1, PMCH, PMCHL1, PMCHL2, PML, PMVK, PNPT1, POFUT2, POLA1, POLB, POLD1, POLG, PON1, POT1, POU1F1, POU5F1, POU5F1B,
PPARA, PPARG, PPARGC1A, PPM1B, PPM1D, PPP1CA, PPP2R5B, PRDX1, PRELP, PRKCA, PRKCD, PRKCH, PRKDC, PRMT6, PROP1, PROX1, PRPF19, PSEN1, PSMB5, PSMD11, PSMD14, PSTPIP2, PTCHD4, PTEN, PTGES3,
PTGS2, PTK2, PTK2B, PTPN1, PTPN11, PTTG1, PTTG2, PTTG3P, PYCR1, PYHIN1, R3HCC1L, RAB13, RAB31, RAB5B, RABGGTA, RAC1, RAD21, RAD50, RAD51, RAD52, RAE1, RAF1, RAI14, RAPGEF4, RASA3,
RASSF3, RB1, RB1CC1, RBBP4, RBBP7, RBL1, RBL2, RBM10, RBM14, RBM14-RBM4, RBP2, RBX1, RECQL4, RELA, RET, RFPL1, RFPL2, RFPL3, RFPL4A, RFPL4AL1, RGL2, RGN, RHOB, RICTOR, RIGI,
RING1, RNASEL, RND3, RNF103, RNF111, RNF2, RNF213, ROMO1, RPA1, RPL7A, RPS27A, RPS6KA1, RPS6KA2, RPS6KA3, RPS6KA6, RRAS, RSL1D1, RSPO3, RTEL1, RUNDC1, RUNX1, RUVBL2, S100A11, S100A4, S100A6,
S100B, SAMD9L, SARAF, SCMH1, SCOC, SDHC, SELENOH, SENP1, SENP2, SENP7, SERPINB2, SERPINE1, SERPING1, SFN, SFPQ, SGK1, SH3GLB1, SHC1, SIK1, SIM2, SIN3A, SIN3B, SIRT1, SIRT3, SIRT6,
SIRT7, SIX1, SLC10A3, SLC13A1, SLC13A3, SLC16A14, SLC16A3, SLC16A7, SLC23A3, SLC25A45, SLC30A10, SLC39A1, SLC39A2, SLC39A3, SLC39A4, SLC4A4, SLC9A7, SLCO2B1, SMAD3, SMAD4, SMARCA4, SMARCB1, SMC5, SMC6, SMCO3,
SMG1, SMPD1, SMURF2, SNAI1, SNCA, SNCG, SNRPA, SOCS1, SOCS2, SOD1, SOD2, SOD3, SORBS2, SOS1, SOX2, SOX5, SP1, SPARC, SPI1, SPIDR, SPIN1, SPOP, SPP1, SPRTN, SQSTM1,
SRC, SREBF1, SRF, SRPX, SRPX2, SRSF1, SRSF2, SRSF4, SRSF7, SST, SSTR3, STAT1, STAT3, STAT5A, STAT5B, STK11, STK32C, STK38L, STK40, STUB1, STX3, SUMO1, SUN1, SUPT5H, SUZ12,
SYK, TAC3, TACC3, TAF1, TAF13, TAF1L, TAF6, TAP1, TBP, TBX2, TBX3, TCF3, TECR, TERF1, TERF2, TERF2IP, TERT, TFAP2A, TFAP4, TFDP1, TFDP2, TFDP3, TGFB1, TGFB1I1, THAP7,
THBS1, THOC6, TINF2, TLR3, TMCO6, TMED10, TMEM217, TMEM217B, TMEM59, TMEM87B, TMSB4X, TNF, TNFAIP2, TNFAIP3, TNFRSF10A, TNFRSF10B, TNFRSF10C, TNFRSF10D, TNFRSF18, TNFSF13, TNFSF13B, TNFSF15, TNIK, TNRC6A, TNRC6B,
TNRC6C, TOLLIP, TOP1, TOP2A, TOP2B, TOP3B, TP53, TP53BP1, TP63, TP73, TPCN2, TPP2, TPR, TPRG1L, TPTEP2-CSNK1E, TRA2B, TRAP1, TRAPPC12, TRIM28, TRIM35, TRNAU1AP, TRPM8, TRPV1, TSPAN12, TSPAN13,
TSPYL5, TWIST1, TXN, TXNIP, TYK2, UBA52, UBB, UBC, UBE2C, UBE2D1, UBE2E1, UBE2I, UBE2S, UBE4B, UBN1, UBTD1, UCHL1, UCP1, UCP2, UCP3, UFM1, UGT2B10, UGT2B11, UGT2B15, UGT2B17,
UGT2B28, UGT2B4, UGT2B7, ULK1, ULK3, UQCRC1, USF2, USP1, UVRAG, VAMP8, VASH1, VAT1, VCP, VEGFA, VIM, VTN, VWF, WFDC1, WNT1, WNT16, WNT2, WRN, WT1, WWP1, XAF1,
XPA, XRCC5, XRCC6, YAP1, YBX1, YPEL3, YWHAZ, ZBTB12, ZBTB7A, ZDHHC12, ZFP36, ZFYVE1, ZKSCAN3, ZKSCAN4, ZMAT3, ZMIZ1, ZMPSTE24, ZNF117, ZNF148, ZNF2, ZNF277, ZNF354A, ZNF490, ZNF595, ZNF628,
ZNF708, ZNF716, ZNF718, ZNF726, ZNF728, ZNF732, ZNF90, ZNFX1, ZNHIT1

Study: PMC9579318
